# VMRCRCW_KIDNEY

Organism: Homo sapiens
Source: Harmonizome dataset CCLE Cell Line Proteomics
Set type: cell line
Association: gene-cell line associations by differential expression of genes across cell lines
Measurement: protein expression by mass spectrometry

Renal Cell Carcinoma cell line (Cancer Cell Line Encyclopedia)

Genes (320):
COQ8A, BMPR2, FNTA, PSTPIP2, IFNGR1, CCNT2, CLN6, OPHN1, GARS1, NFIX, MEF2D, LSM6, TPRKB, FAM185A, LTBP2, SCPEP1, CEP20, ARL2, JCAD, IMMP1L, C12orf57, PUDP, C18ORF21, IRF6, PGM5,
CD9, CDS2, SF3B3, CHMP6, SLC49A4, PLEKHO2, BUB3, C5orf15, VMP1, PALM, RCAN1, HACD2, PRKAB1, AP4M1, COL6A2, EMC9, PLEKHM2, SSH1, C8orf82, CARD11, DNAJC5, COLEC12, ATXN1, NFKBIE, APOBEC3C,
MLF2, XPO5, STX17, RPS3, CTSD, ZNHIT3, IMMT, RCCD1, IRF2BP1, PAAF1, PARK7, ZNF638, SFR1, PCYOX1L, ZC3H6, UQCRC1, METTL14, RBMXL2, UNC119, SLC19A1, CCND1, PIAS2, NAA16, PPP2R5C, SLC25A20,
SECISBP2, PLEC, BMS1, UBE2J2, FNBP1L, ERO1A, MAGEA4, PARS2, RAMAC, MOXD1, ATAD3B, CT45A5, KRT3, TRPM7, ANKRD28, MYBBP1A, CLINT1, RPL22L1, NASP, DST, ASNSD1, RMI2, SSBP1, DHX36, SDF2L1,
TUBB1, ASPH, TICAM2, DENND4C, DNAJB14, PYURF, CLOCK, CERS4, SKIC3, LRRC1, UTP20, C2CD3, GMEB1, ATG14, SNX9, MSI2, PXMP2, TFEB, PI4KB, WDCP, TEX30, ZRANB2, CEP120, ADPRH, CPM,
PARL, AKAP9, DTNA, XPC, COMMD7, BRK1, TOR2A, TMPO, PABPC1L, NT5C3A, ILF2, ZBTB1, ACTR10, SP100, SLC35A3, ASAH1, LYRM4, SAMSN1, IGFBP4, DNMT1, CCDC88C, FAAH, FEZ2, ERI1, STRAP,
KIF13A, DBNL, TMTC3, CNBP, KCTD20, MIPEP, TP53, HDGFL2, POLDIP2, RBMX, TCL1A, CKAP4, MRPS34, UBR5, SWAP70, PTPN12, GBF1, B3GNT3, ACSL4, ADAR, RAB33A, MRPS16, SEPHS1, DENND2B, PAK1IP1,
TRIM28, CAPG, ST3GAL4, DTNBP1, SLC25A6, DIPK2A, NECTIN3, PELI3, PTPN1, ACTB, MATN2, DPP7, KRT81, OAF, LRRFIP2, MED6, HGS, ARPC2, PDCL3, FN3KRP, LIMD1, LARP4B, HNRNPLL, SAFB, HNRNPA1,
WASHC2C, C1GALT1C1, HARS1, CBLL1, SHPRH, GNAS, NTMT1, FMN1, HLA-B, TXNDC15, ZNF592, SDF2, MSH6, RNF170, ERCC1, SHC1, WDR76, RNF220, DCTN5, ARRB1, RPP40, GTPBP3, ACIN1, PFN2, UBR7,
TFAP2B, IFIT2, DHRSX, ESS2, ZNHIT6, CCDC50, STARD3, ADNP, RAB1B, DNMT3A, DGKZ, OMA1, FN3K, UBE2V1, MDK, MEGF8, INSL3, STAP2, CSDE1, B3GNT2, RMND5A, HGD, NDUFB6, BRIX1, ZDHHC3,
NECAP2, MIER1, COMTD1, ATP1B3, ACOT7, NUP214, KDM4B, FAHD1, PELP1, MOSPD2, RASSF8, RCL1, ACSS1, H2BC1, OXSR1, GEMIN2, SIRT3, CRTC3, EIF4A1, PPFIBP1, TMX3, F8, GMPS, CCDC59, HCRT,
RAB3IP, SNX13, ALDH3A2, TBC1D7, LDHD, COA6, UPF1, GALNS, IFI30, NEURL4, PLA2G15, NDUFAF6, PDHB, RHBDF2, RPS24, RPL17, MTFP1, SF3B2, GALNT7, ABT1, IGF2BP3, RAB4A, MANBAL, SRSF11, MTCH1,
RNF17, TFAM, GLRX2, DCP1B, PARP4, VPS26B, MAP7D2, ORAI1, AMPD3, POLE3, BBX, USP3, KRT5, IFIT1, ZC3H15, TMUB2, SNUPN, NCOA6, HAX1, BORCS5

Link: https://depmap.org/portal/cell_line/VMRCRCW_KIDNEY
